DRAM1
Homo sapiens, miEAA, miRTarBase mature

microRNAs (6):
- hsa-miR-124-3p
- hsa-miR-181a-5p
- hsa-miR-181b-5p
- hsa-miR-181c-5p
- hsa-miR-181d-5p
- hsa-miR-199a-5p
